Organism: Homo sapiens
Source: DISEASES (Jensen lab), knowledge channel; confidence from 1 to 5

Genes annotated directly (1):
- ACAD9 (acyl-CoA dehydrogenase family member 9): confidence 5, MedlinePlus

Term: nuclear type mitochondrial complex I deficiency
A mitochondrial complex I deficiency that has material basis in mutation in a gene in the nuclear genome.
Identifier: DOID:0112065
Synonyms: MC1DN
Parent terms: is a mitochondrial complex I deficiency
Child terms with annotated genes: nuclear type mitochondrial complex I deficiency 20 (1)
